Organism: Macaca mulatta
Source: Gene Ontology annotations
Aspect: molecular function
Evidence codes: IBA biological aspect of ancestor; IEA electronic annotation

Genes annotated directly (6):
- ALKBH1 (alkB homolog 1, histone H2A dioxygenase): enables, IBA; IEA
- ALKBH2 (alkB homolog 2, alpha-ketoglutarate dependent dioxygenase): enables, IBA; IEA
- ALKBH3 (alkB homolog 3, alpha-ketoglutarate dependent dioxygenase): enables, IEA
- ALKBH4 (alkB homolog 4, lysine demethylase): enables, IEA
- FTO (FTO alpha-ketoglutarate dependent dioxygenase): enables, IEA; IBA
- USP30 (ubiquitin specific peptidase 30): enables, IBA

GO term: broad specificity oxidative DNA demethylase activity
Catalysis of the reaction: a methylated nucleobase within DNA + 2-oxoglutarate + O2 = a nucleobase within DNA + formaldehyde + succinate + CO2. Catalyzes oxidative demethylation of the DNA base lesions N1- methyladenine, N3-methylcytosine, N1-methylguanine, and N3- methylthymine. Can also act of RNA.
Identifier: GO:0035516
Synonyms: 2-oxoglutarate-dependent DNA demethylase
Parent terms: is a 2-oxoglutarate-dependent dioxygenase activity; is a DNA demethylase activity
